# regulation of CD8-positive, alpha-beta T cell activation

Organism: Homo sapiens
Source: Gene Ontology annotations
Aspect: biological process
Evidence codes: IEA electronic annotation; ISS sequence or structural similarity

Any process that modulates the frequency, rate or extent of CD8-positive, alpha-beta T cell activation.

Genes annotated directly (1):
- CRTAM (cytotoxic and regulatory T cell molecule): involved in, ISS; IEA

Further genes annotated to more specific terms (19):
- CBFB (core-binding factor subunit beta)
- CD274 (CD274 molecule)
- DAPL1 (death associated protein like 1)
- HFE (homeostatic iron regulator)
- HLA-A (major histocompatibility complex, class I, A)
- HLA-E (major histocompatibility complex, class I, E)
- IRF1 (interferon regulatory factor 1)
- LILRB1 (leukocyte immunoglobulin like receptor B1)
- LILRB4 (leukocyte immunoglobulin like receptor B4)
- MAPK8IP1 (mitogen-activated protein kinase 8 interacting protein 1)
- NCKAP1L (NCK associated protein 1 like)
- RUNX1 (RUNX family transcription factor 1)
- RUNX3 (RUNX family transcription factor 3)
- SH3RF1 (SH3 domain containing ring finger 1)
- SLC4A2 (solute carrier family 4 member 2)
- SOCS1 (suppressor of cytokine signaling 1)
- VSIR (V-set immunoregulatory receptor)
- XCL1 (X-C motif chemokine ligand 1)
- ZBTB7B (zinc finger and BTB domain containing 7B)

Identifier: GO:2001185
Parent terms: is a regulation of alpha-beta T cell activation
Regulates: regulates CD8-positive, alpha-beta T cell activation
Child terms with annotated genes: regulation of CD8-positive, alpha-beta T cell differentiation (8); regulation of CD8-positive, alpha-beta T cell proliferation (8); negative regulation of CD8-positive, alpha-beta T cell activation (8); positive regulation of CD8-positive, alpha-beta T cell activation (8)
